Gene set: dauer entry (GO:0043053)
Species: Caenorhabditis elegans
Database: WormEnrichr library GO Biological Process GeneRIF
Set type: genes linked to the term through PubMed papers that mention both

Genes (21):
aak-2 cmk-1 daf-12 daf-16 daf-18 daf-2 eif-2A eif-2beta gpa-3 hsd-1 kin-29 lin-42 nhr-49 nhr-8 ooc-5 osm-3 par-4 pdhk-2 rict-1 srbc-64 srbc-66
